Organism: Homo sapiens
Source: Harmonizome dataset GeneRIF Biological Term Annotations
Set type: biological term
Association: gene-biological term associations from literature-supported statements describing functions of genes
Measurement: association by literature curation

Genes (101):
- AGTR1 (angiotensin II receptor type 1)
- SPAG16 (sperm associated antigen 16)
- PF4 (platelet factor 4)
- PTPRN (protein tyrosine phosphatase receptor type N)
- BIRC5 (baculoviral IAP repeat containing 5)
- CD226 (CD226 molecule)
- ANXA2 (annexin A2)
- DSG3 (desmoglein 3)
- MSRA (methionine sulfoxide reductase A)
- AMY2A (amylase alpha 2A)
- C4B (complement C4B (Chido/Rodgers blood group))
- IFNG (interferon gamma)
- ADAMTS13 (ADAM metallopeptidase with thrombospondin type 1 motif 13)
- IMPDH2 (inosine monophosphate dehydrogenase 2)
- C3 (complement C3)
- CXCL14 (C-X-C motif chemokine ligand 14)
- CTLA4 (cytotoxic T-lymphocyte associated protein 4)
- STAT1 (signal transducer and activator of transcription 1)
- IL22 (interleukin 22)
- IFIH1 (interferon induced with helicase C domain 1)
- YWHAQ (tyrosine 3-monooxygenase/tryptophan 5-monooxygenase activation protein theta)
- TRIM28 (tripartite motif containing 28)
- SNCA (synuclein alpha)
- FCGR3A (Fc gamma receptor IIIa)
- IL34 (interleukin 34)
- VCAM1 (vascular cell adhesion molecule 1)
- RO60 (Ro60, Y RNA binding protein)
- BMI1 (BMI1 proto-oncogene, polycomb ring finger)
- IL6 (interleukin 6)
- MAPKAPK2 (MAPK activated protein kinase 2)
- DLD (dihydrolipoamide dehydrogenase)
- NUCB1 (nucleobindin 1)
- IL33 (interleukin 33)
- GFAP (glial fibrillary acidic protein)
- INS (insulin)
- RUVBL1 (RuvB like AAA ATPase 1)
- ITGB3 (integrin subunit beta 3)
- TNFSF4 (TNF superfamily member 4)
- FCGR1A (Fc gamma receptor Ia)
- PPARD (peroxisome proliferator activated receptor delta)
- TRIM21 (tripartite motif containing 21)
- HLA-DRB1 (major histocompatibility complex, class II, DR beta 1)
- CHRNA3 (cholinergic receptor nicotinic alpha 3 subunit)
- S100A9 (S100 calcium binding protein A9)
- SSB (small RNA binding exonuclease protection factor La)
- TGM2 (transglutaminase 2)
- CAT (catalase)
- TAP2 (transporter 2, ATP binding cassette subfamily B member)
- SOD2 (superoxide dismutase 2)
- TNFSF15 (TNF superfamily member 15)
- CASR (calcium sensing receptor)
- ALK (ALK receptor tyrosine kinase)
- GCLC (glutamate-cysteine ligase catalytic subunit)
- HARS1 (histidyl-tRNA synthetase 1)
- MMP1 (matrix metallopeptidase 1)
- AQP4 (aquaporin 4)
- PRKCD (protein kinase C delta)
- RUVBL2 (RuvB like AAA ATPase 2)
- ITGA2B (integrin subunit alpha 2b)
- IGFBP2 (insulin like growth factor binding protein 2)
- HSPD1 (heat shock protein family D (Hsp60) member 1)
- GATA1 (GATA binding protein 1)
- GAD2 (glutamate decarboxylase 2)
- S100A8 (S100 calcium binding protein A8)
- PRTN3 (proteinase 3)
- PRKAR1A (protein kinase cAMP-dependent type I regulatory subunit alpha)
- STX5 (syntaxin 5)
- IL10 (interleukin 10)
- TLR7 (toll like receptor 7)
- HLA-DQB1 (major histocompatibility complex, class II, DQ beta 1)
- SEC61B (SEC61 translocon subunit beta)
- SLC30A8 (solute carrier family 30 member 8)
- CD40LG (CD40 ligand)
- FCGR3B (Fc gamma receptor IIIb)
- SOD1 (superoxide dismutase 1)
- IRF7 (interferon regulatory factor 7)
- VIM (vimentin)
- DST (dystonin)
- NEWENTRY
- RAD51 (RAD51 recombinase)
- SELE (selectin E)
- CFB (complement factor B)
- FCRL3 (Fc receptor like 3)
- FOLR1 (folate receptor alpha)
- CIP2A (cellular inhibitor of PP2A)
- TNFSF13B (TNF superfamily member 13b)
- S100A12 (S100 calcium binding protein A12)
- HSPA5 (heat shock protein family A (Hsp70) member 5)
- WRN (WRN RecQ like helicase)
- IL18 (interleukin 18)
- ADRB1 (adrenoceptor beta 1)
- TNF (tumor necrosis factor)
- ITGAM (integrin subunit alpha M)
- TSHR (thyroid stimulating hormone receptor)
- SPAG9 (sperm associated antigen 9)
- IL17A (interleukin 17A)
- APOH (apolipoprotein H)
- VWF (von Willebrand factor)
- PTPN22 (protein tyrosine phosphatase non-receptor type 22)
- KIR3DL2 (killer cell immunoglobulin like receptor, three Ig domains and long cytoplasmic tail 2)
- IL12B (interleukin 12B)

Set: autoantibody
